# OVOL3 (ovo like zinc finger 3)

Organism: Homo sapiens
Source: ChEA3 tissue library, lung
Content: genes co-expressed with the factor in samples of this tissue

Co-expressed genes (300):
PRAME, CENPV, ASIC3, CDC25B, PIMREG, GNG13, CELSR3, FBXO17, DHX34, DNM1, RP11-496I2.5, FBL, HOXC9, MTCL1, POU4F1, DPYSL5, BRSK2, SARS2, DBNDD1, TRIM28, BOP1, AMH, HMX2, MNX1, MYO1E,
EPOP, RTN4R, WDR62, TBX18, POU2AF2, NPY4R, AKR1C2, TIMELESS, LRFN4, KIF18B, SPINDOC, TICRR, RHPN2, RP5-862P8.2, SNX18P7, B4GALNT4, OGDHL, GPI, ZNF507, CLN6, SNRPA, MCM7, TEDC2, CAD, CDCA5,
ANKRD13B, RECQL4, RCCD1, ABCC2, PELP1, TOMM40, MGAT5B, CPLX3, TWNK, TRAF2, GOLGA8T, SNAP25, SSRP1, UBA2, CCDC92B, CDK5R2, ST6GAL2, HMX3, SRC, ZBTB12, CLPSL2, SNORC, MRM1, KRT81, PROB1,
FADS2B, DNA2, APLP1, PHRF1, ESPL1, ZNF48, FEN1, HOXC4, EN2, RP11-426K3.1, NPY4R2, PVR, ENO3, SLFNL1, AL589743.1, INCENP, RP1-302G2.5, ANO7, SPAG5, MID1, PLK1, GDF1, CHAT, NEK4P2, GIT1,
ASPNAT, POLD1, DRD2, SCML2, MTCL3, EHBP1, CYB5B, ZWINT, HCN3, GTSE1, KCTD15, SNRNP200, CNNM1, MAMDC4, PFKP, URB2, SLC4A2, RAB39A, LIG1, KIF22, CNP, AKR1B10, HTR3E, IGF2BP1, PDZD4,
AHCY, SUPT5H, FANCI, DARS2, CLUH, UBTF, PPP5C, PHKA1, COL11A2, PRC1, CLDN15, ACACA, SLC5A6, LA16C-60H5.7, NCOA3, COQ8B, CAMKK1, SYMPK, PASK, CENPO, FEZF1, GEMIN4, NRCAM, INA, POLRMT,
SAE1, RP11-392E22.9, HOXA10, B4GALNT1, JAKMIP3, GABRB3, MPP2, PSD2, ZDHHC8BP, MC1R, SLC35B4, CPNE7, PRR22, LRP8, ARHGAP11A, EFTUD2, FANCG, PRMT1, PAK4, NUP62, KIFC2, LHX4, CCT7, DDX23, SCRT2,
ADM5, E4F1, ZNF280A, SRSF1, HAVCR1, RP11-757O6.6, AC152010.1, ADD2, STIP1, RP11-357E16.1, YJEFN3, ITGB1BP2, MAP7, KPNA2, LRRC45, TAF6L, NRG1, FOXD4L1, CBX8, NALF2, FAM81A, LGR4, CBX2, CNTNAP3P2, URI1,
HNRNPL, MRPL12, ACLY, GLIS3, AKT2, KAAG1, PGP, SH2D6, DNASE1L2, AZGP1P1, KMT2B, TYSND1, SEPTIN3, CCAR2, LRRC20, PAGR1, MTCO2P12, RSAD1, IGFL1P1, DCLK2, POLE, DSCAML1, RP11-501C14.7, ZFTRAF1, PILRB,
CPT1B, PCNA, UBE2QL1, OLIG1, TRIM11, NONO, KCNH2, RSPO3, RP11-565J7.1, AKR1C3, GSR, HOXC5, SMPD4, AHNAK2, LRRC14B, TRMU, U2AF2, KLHDC4, GLDC, SYNDIG1, RGS13, PTDSS2, RCOR2, NYAP1, SLC25A22,
GLI1, IGSF21, RP11-315D16.2, CCDC97, SLC10A4, POLR1A, GEN1, SCRIB, RAC3, CTD-2010I16.1, RP11-1109M24.7, MYO19, RRP1B, STK32C, TRIM16, ZMYND19, NOLC1, ANKRD18B, AEN, INTS2, BAIAP2L2, ASIP, NAT10, SMYD5, NUCLEOLIN,
SGK2, TFDP1, GSK3A, KIF23, TOP3A, IER5L, FOXM1, CKAP5, GINS1, ZNF142, RBM38, FBXO41, RMI2, NAP1L4, E2F1, FOXO1B, ZNF146, KAT2A, KCNH3, NT5C3B, DHRS11, PPM1G, PGAM5, EZH2, AASDHPPT
